Set: regulation of adiponectin secretion
Species: Homo sapiens
Database: Harmonizome dataset GO Biological Process Annotations 2023
Description: Any process that modulates the frequency, rate or extent of the regulated release of adiponectin from a cell. (Gene Ontology, GO_0070163)
Link: http://amigo.geneontology.org/amigo/term/GO_0070163
Set type: biological process
Association: gene-biological process associations from curated gene annotations
Measurement: association by literature curation

Genes (7):
- C1QTNF3 (C1q and TNF related 3)
- HCAR2 (hydroxycarboxylic acid receptor 2)
- IL1B (interleukin 1 beta)
- PPARG (peroxisome proliferator activated receptor gamma)
- RAB11FIP1 (RAB11 family interacting protein 1)
- RAB11FIP3 (RAB11 family interacting protein 3)
- RAB11FIP5 (RAB11 family interacting protein 5)
